Organism: Homo sapiens
Source: DoRothEA, low-confidence levels D and E
Confidence scale: A (highest, curated) to E (lowest, predicted from motifs or co-expression)

Confidence E, positive mode of regulation (191):
CH25H C2CD4B LRRC10B ID2 NR4A3 FOXF2 HES4 REEP2 GJC2 ZNF331 CDH1 KL COX4I2 BTG2 PKIG RNF180 RAB34 PDE10A SERPINI1 EGFL7 NPDC1 CSRP2 NR4A1 L1CAM GCNT4
NTM LDB2 HSPA12A FAM124A JAM2 DLC1 RGS2 CLDND1 SLCO2A1 PLCB1 AKAP12 COL6A1 PRDM6 GNAO1 CREM PCDH17 PRICKLE2 SNRK TCEAL7 LAMA4 FCHSD2 MEIS2 EXOC3L2 COL6A2 ABL1
GNG11 SSTR2 NCAM1 GEM HES5 C11orf96 SELP PMP22 SELE PTGS2 SMAD6 RASL12 CDH11 ADAM33 MCAM HIC1 GH2 HACD4 NDRG1 ARAP3 TNFAIP1 LIMS2 WFDC1 CXCL3 NAP1L5
SPON1 DUSP5 ACKR3 DUSP8 TBX3 CLEC3B MGP EMCN RASIP1 PPP2R5B FHL1 RAMP2 AK5 CCN1 SERTAD3 PRKG1 RASSF1 B3GALT1 CBFA2T3 POMGNT2 ABCB1 ZFP36L1 RNF122 KCNJ8 HEG1
CDH5 PLEKHO1 CX3CL1 SEMA4C HOXB2 PRKAR2B FBLN1 NECAB1 STARD3NL JAM3 SDC3 TEAD3 GUK1 NRARP ITPRIP CNTNAP1 NCALD RBM24 ADAMTS1 KIAA1755 MMRN2 TAMALIN FUT1 USP12 RAMP3
LOXL2 PDLIM3 HNRNPLL FES MLKL PHF19 JUNB PRIMA1 SLC2A3 HBEGF PDZD4 PXDN KCNE4 RARA HEYL ITIH5 DBN1 KCNK3 GJA4 MRGPRF EGR4 ICAM2 AXL CASKIN2 EMILIN1
NR4A2 DLL1 COL5A1 GARRE1 CAV1 PTP4A3 SOD3 ROR2 FXYD6 NGF GATA6 TCIM PDE1C TSHZ3 APOLD1 PMEPA1 SOX17 RRAS SLFN11 CCND2 LRRC32 FLT1 PDE7B SEMA3A PDLIM4
KLF2 ITGA1 COLEC11 PTGFRN MYCT1 CCL21 EID3 C1S PDZRN3 CACNA2D1 ANTXR1 KLF4 FBXL7 NXN AMIGO2 DKK3

Transcription factor: FOXF1 (forkhead box F1)
